Set: znrd1
Species: Homo sapiens
Database: Harmonizome dataset GeneRIF Biological Term Annotations
Description: zinc ribbon domain containing 1. This gene encodes a DNA-directed RNA polymerase I subunit. The encoded protein contains two potential zinc-binding motifs and may play a role in regulation of cell proliferation. The encoded protein may be involved in cancer and human immunodeficiency virus progression. Alternative splicing results in multiple transcript variants. [provided by RefSeq, Jul 2013] (NCBI Entrez Gene Database, 30834)
Set type: biological term
Association: gene-biological term associations from literature-supported statements describing functions of genes
Measurement: association by literature curation

Genes (7):
ABCB1, HCP5, HLA-A, HLA-B, HLA-C, POLR1H, PPP1R1B
